Disease: syndromic X-linked intellectual disability Nascimento type
Species: Rattus norvegicus
Database: Rat Genome Database disease ontology annotations
Description: A syndromic X-linked intellectual disability characterized by intellectual disability with dysmorphic features, including large head, synophrys, prominent supraorbital ridges, almond-shaped and deep-set eyes, large ears, wide mouth, myxedematous appearance, hirsutism, abnormal hair whorls, micropenis, and onychodystrophy that has material basis in mutation in the UBE2A gene on chromosome Xq24.
Identifier: DOID:0060820
Synonyms: MRXS30; MRXSN; Nascimento form of syndromic X-linked intellectual developmental disorder; syndromic X-linked intellectual developmental disorder, Nascimento type; syndromic X-linked mental retardation 30; syndromic X-linked mental retardation, Nascimento type
Parent terms: is a syndromic X-linked intellectual disability
Evidence codes: ISO sequence orthology

Genes annotated directly (1):
- Ube2a (ubiquitin-conjugating enzyme E2A): ISO from OMIM; ISO from ClinVar PMID:25741868
